mitochondrial DNA depletion syndrome, encephalomyopathic form with methylmalonic aciduria
Homo sapiens, GenCC gene-disease validity submissions

Identifier: MONDO:0012791

Genes (1):
- SUCLA2 (succinate-CoA ligase ADP-forming subunit beta): strong (autosomal recessive, Labcorp Genetics (formerly Invitae)) PMID:15877282 PMID:17301081; supportive (mitochondrial, Orphanet) PMID:17287286 PMID:20301762; strong (autosomal recessive, PanelApp Australia) PMID:15877282 PMID:17287286
